PMC7412812-13059 2020 2115 MOESM9 ESM.xlsx-Negative correlation-Also Present In Upregulated Set In SERBP1 KD AR
Homo sapiens, Enrichr library Rummagene transcription factors

Study: PMC7412812
Set type: gene sets mined from supplementary tables of open-access papers
Resource: https://rummagene.com/

Genes (24):
DUSP8, LRRC7, ACHE, CA11, VSNL1, LMTK3, ELAVL3, GRM7, BICDL1, SERPINI1, RPRM, NMNAT2, APLP1, CEND1, SEPTIN3, NTNG2, PTPRO, NALCN, HCN2, CDH8, FAIM2, GRIA2, KCNH3, SPOCK3
